Gene list: BL2800 (CCNA1)
Species: Homo sapiens
Database: Harmonizome dataset NURSA Protein Complexes
Set type: protein complex
Association: protein-protein complex associations by identification of protein in complex recovered using IP-MS
Measurement: protein complex by immuno-precipitation followed by mass spectrometry

Genes (201):
ELAVL1, NDRG1, CSTA, FLYWCH1, PCYT2, TUBB2A, RIF1, POLR1G, LMNA, API5, HSPA8, INTU, YWHAZ, MYO1F, XPO1, RFC4, ANKRD26, ZNF318, GNL3L, TARS3, RAVER1, RBM15, KIF23, GTSE1, RFC3,
DDX5, NACC1, FANCI, HSPA1B, BCR, SMARCA4, YWHAG, RBM39, SEPTIN9, DDX46, HSPB1, RUVBL2, CUL2, TCOF1, BTNL8, RBM25, TOP1, SUGP1, TOP2B, NONO, DDX50, DDX17, SPTAN1, XRCC5, PCBP2,
SP1, DDX21, TARDBP, PRPF40A, DDX52, NPM1, EHBP1L1, HSPA5, PSPC1, EIF4A3, GATAD2A, CTSD, KHSRP, NELFB, ACTB, U2AF1, POLR1E, TRIM28, HSPA1L, ELOA, CSNK2A2, HDAC1, MDC1, MTA2, RFC5,
DDX19A, GTF3C1, RAD50, IQGAP1, NAT10, ARHGEF2, RAB6C, MAD1L1, DHX15, TUBB6, HNRNPM, RFC2, FUBP1, TRIP13, GGCT, ACTG2, PRPF6, TPX2, TUBB4B, DNAH2, PDHX, KPNA1, PUF60, HSP90B1, CALML5,
RPRD2, HLTF, TAF9, NOLC1, SERPINB3, HNRNPLL, DDIT4, HDLBP, RACGAP1, ANLN, VPS13D, RPS27A, KLHL7, RRM2, POLDIP3, TUBA1B, ARFGAP2, SQSTM1, PAXBP1, PTBP1, PBRM1, NFATC2IP, NIPBL, SET, AHNAK,
GEMIN5, ENO1, TUBA1C, CSE1L, FBL, NUP98, POLR1A, VCL, HNRNPK, ACTC1, MAGED2, RPA2, IGFBP3, HSPA2, HSP90AB1, GTF3C2, BCLAF1, TANC2, DLST, RPS4X, TOP2A, DDX3Y, NOP56, PHF8, KIF22,
CTNNBL1, SFPQ, HNRNPUL1, DLAT, NOP58, HSPA6, SMC1A, DDX39A, CUL5, PIAS4, ACTL6A, TUBB7P, ECT2, EEF1A2, IPO5, EIF4A1, MYH3, MORC2, WRNIP1, PCBP1, CHD8, S100A9, PCNA, DSP, DCD,
CASP14, FIP1L1, CCT2, HELLS, EIF4A2, HSPD1, GTF2I, MATR3, TUBB, TUBA3E, SEPTIN2, RFC1, HNRNPU, ABR, CTNND1, HSP90AA1, RCOR1, CHTF18, DNM2, CCAR2, MKI67, PARP1, SYMPK, NUMA1, RPS4Y1,
C4B
